Structure: hair medulla
Species: Mus musculus
Database: Alliance of Genome Resources curated wild-type expression
Identifier: EMAPA:35389
Parent terms: part of hair
Aspect: anatomical structure

Genes expressed here (2):
- Tchh (trichohyalin): (TS28, immunohistochemistry) PMID:22995554; (TS28, immunohistochemistry) PMID:23123965
- Wnk1 (WNK lysine deficient protein kinase 1): (TS28, RNA in situ) PMID:23451271
